Organism: Homo sapiens
Source: DSigDB
Evidence: kinase inhibitor profiling, Roche panel

Targets (2):
- MAPK8 (mitogen-activated protein kinase 8): Ki 3.98107 nM
- MAPK9 (mitogen-activated protein kinase 9): Ki 10.0 nM

Compound: Kinome_2553
